beta-alanine biosynthetic process
Xenopus tropicalis, Gene Ontology annotations

The chemical reactions and pathways resulting in the formation of beta-alanine (3-aminopropanoic acid), an achiral amino acid and an isomer of alanine. It occurs free (e.g. in brain) and in combination (e.g. in pantothenate) but it is not a constituent of proteins.

Identifier: GO:0019483
Synonyms: beta-alanine anabolism; beta-alanine biosynthesis; beta-alanine formation; beta-alanine synthesis
Parent terms: is a amino acid biosynthetic process; is a non-proteinogenic amino acid biosynthetic process
Aspect: biological process
Evidence codes: IBA biological aspect of ancestor; IEA electronic annotation

Genes annotated directly (2):
- dpyd (dihydropyrimidine dehydrogenase): acts upstream of or within, IEA
- upb1 (ureidopropionase, beta): involved in, IBA
